TETRABENAZINE
Homo sapiens, Probes & Drugs

Targets (19):
- DRD2 (dopamine receptor D2): inhibitor
- ALDH1A1 (aldehyde dehydrogenase 1 family member A1): biochemical pActivity 4.55
- SLC18A2 (solute carrier family 18 member A2): inhibitor; biochemical pActivity 7.0; cellular pActivity 7.7; drug target
- SCN3A (sodium voltage-gated channel alpha subunit 3): biochemical pActivity 4.07
- KDM4E (lysine demethylase 4E): biochemical pActivity 4.55
- ADRA2A (adrenoceptor alpha 2A): cellular pActivity 4.75
- POLB (DNA polymerase beta): biochemical pActivity 5.4
- HPGD (15-hydroxyprostaglandin dehydrogenase): biochemical pActivity 4.6
- HTR2B (5-hydroxytryptamine receptor 2B): cellular pActivity 5.07
- TSHR (thyroid stimulating hormone receptor): biochemical pActivity 4.5
- SCN1A (sodium voltage-gated channel alpha subunit 1): biochemical pActivity 4.07
- MAPT (microtubule associated protein tau): biochemical pActivity 4.4
- HTR1A (5-hydroxytryptamine receptor 1A): cellular pActivity 4.75
- MAPK1 (mitogen-activated protein kinase 1): biochemical pActivity 4.9
- SLC18A1 (solute carrier family 18 member A1): inhibitor; biochemical pActivity 4.7
- MTOR (mechanistic target of rapamycin kinase): cellular pActivity 4.63
- SCN2A (sodium voltage-gated channel alpha subunit 2): biochemical pActivity 4.07
- ABCB11 (ATP binding cassette subfamily B member 11): biochemical pActivity 4.13
- HSD17B10 (hydroxysteroid 17-beta dehydrogenase 10): biochemical pActivity 4.4
